Organism: Macaca mulatta
Source: Gene Ontology annotations
Aspect: molecular function
Evidence codes: IBA biological aspect of ancestor

Genes annotated directly (1):
- HCRT (hypocretin neuropeptide precursor): enables, IBA

GO term: type 2 orexin receptor binding
Binding to a type 2 orexin receptor.
Identifier: GO:0031772
Synonyms: OX2 orexin receptor binding; type 2 hypocretin receptor binding
Parent terms: is a orexin receptor binding
